# Bone marrow infiltration

Organism: Homo sapiens
Source: DisGeNET, all sources
Class: Disease or Syndrome

Score below 0.1, mostly text-mined (36):
CXCR4 B2M CD38 CRP ZAP70 ANGPT2 CCND1 BCL2 BCL6 CD40LG CDC25A FANCB CXCR3 GZMB IL6 KIT LAIR1 MRE11 MYCN MYD88 PTPN6 PTPN11 RPA1 NR0B2 CD163
RAD50 ADAMTS13 SMUG1 IGHV3OR16-7 IGHV3-69-1 PRIMA1 LOC390714 MIR659 LOC102723407 LOC102724971 LOC105379528

UMLS: C3854434
